Gene set: Abnormal Hypothalamus Morphology MP:0000837
Species: Mus musculus
Database: Enrichr library MGI Mammalian Phenotype Level 4 2024
Set type: genes associated with a phenotype
Resource: http://www.informatics.jax.org/

Genes (37):
Elp2, Alk, Rax, Ndn, Sim1, Fgf8, Zic5, Pou3f2, Avp, Hesx1, Foxb1, Vac14, Rsph9, Shisa2, Gli3, Vax1, Gm2a, Nr5a1, Svbp, Ebf2, Ncoa6, Nkx2-1, Otp, Fyn, Apaf1,
Arnt2, Grn, Hap1, Peg3, Ubb, Sox3, Trp73, Cycs, Ucp2, Esr1, Tub, Kiss1r
